Organism: Homo sapiens
Source: miEAA, miRTarBase mature

microRNAs (26):
- hsa-miR-1247-3p
- hsa-miR-130b-3p
- hsa-miR-149-5p
- hsa-miR-150-5p
- hsa-miR-1976
- hsa-miR-19b-3p
- hsa-miR-205-5p
- hsa-miR-208a-5p
- hsa-miR-208b-5p
- hsa-miR-331-3p
- hsa-miR-340-5p
- hsa-miR-4277
- hsa-miR-4279
- hsa-miR-4704-3p
- hsa-miR-4722-3p
- hsa-miR-498-5p
- hsa-miR-548b-3p
- hsa-miR-562
- hsa-miR-5697
- hsa-miR-590-3p
- hsa-miR-6727-3p
- hsa-miR-6747-3p
- hsa-miR-6778-3p
- hsa-miR-6814-5p
- hsa-miR-6868-3p
- hsa-miR-7977

microRNA set: KCTD20
